Compound: CL-404063
Species: Homo sapiens
Database: Probes & Drugs

Targets (7):
- NCOR2 (nuclear receptor corepressor 2): biochemical pActivity 5.13
- NR2E3 (nuclear receptor subfamily 2 group E member 3): biochemical pActivity 5.24
- FBXO3 (F-box protein 3): biochemical pActivity 4.6
- PRNP (prion protein (Kanno blood group)): cellular pActivity 5.53
- PPARG (peroxisome proliferator activated receptor gamma): biochemical pActivity 5.13
- RXFP1 (relaxin family peptide receptor 1): biochemical pActivity 4.75
- RORC (RAR related orphan receptor C): biochemical pActivity 4.58
